# positive regulation of insulin receptor signaling pathway

Organism: Rattus norvegicus
Source: Gene Ontology annotations
Aspect: biological process
Evidence codes: IBA biological aspect of ancestor; IDA direct assay; IEA electronic annotation; IMP mutant phenotype; ISO sequence orthology; ISS sequence or structural similarity

Any process that increases the frequency, rate or extent of insulin receptor signaling.

Genes annotated directly (22):
- Adipor1 (adiponectin receptor 1): involved in, IMP PMID:18394428
- Agt (angiotensinogen): involved in, IDA PMID:24184594
- C1qtnf12 (C1q and TNF related 12): acts upstream of or within, ISO | involved in, IBA
- Erfe (erythroferrone): involved in, IBA
- Gkap1 (G kinase anchoring protein 1): involved in, ISS; ISO
- Igf2 (insulin-like growth factor 2): involved in, IBA; ISO
- Irs1 (insulin receptor substrate 1): involved in, IMP PMID:18285345; ISO
- Lep (leptin): involved in, IDA PMID:20977462
- Marcks (myristoylated alanine rich protein kinase C substrate): involved in, IMP PMID:19252893
- Mfn2 (mitofusin 2): involved in, IMP PMID:25034891
- Nucks1 (nuclear casein kinase and cyclin-dependent kinase substrate 1): acts upstream of or within, ISO
- Opa1 (OPA1, mitochondrial dynamin like GTPase): involved in, IMP PMID:24085037
- Osbpl8 (oxysterol binding protein-like 8): acts upstream of or within, ISO | involved in, IEA; ISO
- Pak1 (p21 (RAC1) activated kinase 1): involved in, IMP PMID:25199455
- Prkcz (protein kinase C, zeta): involved in, IMP PMID:9374484
- Serpina12 (serpin family A member 12): acts upstream of or within, ISO
- Snx5 (sorting nexin 5): involved in, IEA; ISO
- Sorbs1 (sorbin and SH3 domain containing 1): involved in, ISS; ISO
- Sorl1 (sortilin related receptor 1): involved in, IEA; ISO
- Src (SRC proto-oncogene, non-receptor tyrosine kinase): involved in, IDA PMID:14985360
- Tsc2 (TSC complex subunit 2): acts upstream of or within, ISO
- Zbtb7b (zinc finger and BTB domain containing 7B): involved in, IEA; ISO

Genes annotated directly: involved in, ISO (4):
Ins2, Nr1h4, Ptpn11, Sirt1

Further genes annotated to more specific terms (4):
Ctsd Ide Ptpn1 Ptpn2

Identifier: GO:0046628
Synonyms: positive regulation of insulin receptor signalling pathway; up regulation of insulin receptor signaling pathway; up-regulation of insulin receptor signaling pathway; upregulation of insulin receptor signaling pathway
Parent terms: is a positive regulation of signal transduction; is a regulation of insulin receptor signaling pathway; is a positive regulation of cellular response to insulin stimulus
Regulates: positively regulates insulin receptor signaling pathway
Child terms with annotated genes: insulin receptor recycling (5)
